Disease: atrial heart septal defect 6
Species: Homo sapiens
Database: Rat Genome Database disease ontology annotations
Description: An atrial heart septal defect type 6 that has material basis in heterozygous mutation in the TLL1 gene on chromosome 4q32.
Identifier: DOID:0110111
Synonyms: ASD6; atrial septal defect 6
Parent terms: is a autosomal dominant disease; is a atrial heart septal defect
Evidence codes: EXP inferred from experiment; IAGP association of genotype and phenotype

Genes annotated directly (1):
- TLL1 (tolloid like 1): EXP from CTD; IAGP from ClinVar; IAGP from OMIM; 5 more
